Relations of Homo sapiens KAZN in curated interaction databases, through Pathway Commons

KAZN interacts with ARHGAP5 (IntAct/BioGRID) [PMID 32203420, 33961781]; ARID5A (IntAct/BioGRID) [PMID 32296183]; ATG16L1 (BioGRID) [PMID 33961781]; ATG5 (BioGRID) [PMID 33961781]; CLVS2 (IntAct/BioGRID) [PMID 32296183]; COIL (IntAct/BioGRID) [PMID 16713569]; DVL3 (IntAct/BioGRID) [PMID 32296183]; ELAVL1 (BioGRID) [PMID 19322201]; FXR1 (IntAct/BioGRID) [PMID 21653829]; INPPL1 (BioGRID) [PMID 33961781]; LMO2 (IntAct/BioGRID) [PMID 32296183]; LZTS1 (IntAct/BioGRID) [PMID 32296183]; LZTS2 (IntAct/BioGRID) [PMID 25416956]; MEN1 (BioGRID) [PMID 35850772]; PLEC (IntAct/BioGRID) [PMID 30021884]; PPL (BioGRID) [PMID 15337775]; PSMA1 (IntAct/BioGRID) [PMID 32296183]; RNF123 (BioGRID) [PMID 29676528]; TNS4 (IntAct/BioGRID) [PMID 32296183]; TRIM25 (BioGRID) [PMID 29117863]; TSC1 (IntAct/BioGRID) [PMID 21653829]; TXN2 (IntAct/BioGRID) [PMID 32296183]; USP2 (IntAct/BioGRID) [PMID 32296183]; WDR77 (BioGRID) [PMID 28977470]; ZRANB1 (BioGRID) [PMID 35944360].